Set: Grape Seed Extract
Species: Homo sapiens
Database: Harmonizome dataset CTD Gene-Chemical Interactions
Link: http://ctdbase.org/detail.go?type=chem&acc=D056604
Set type: chemical
Association: gene-chemical associations by manual literature curation
Measurement: association by literature curation

Genes (12):
- CAT (catalase)
- GSR (glutathione-disulfide reductase)
- IL1B (interleukin 1 beta)
- IL6 (interleukin 6)
- KLK3 (kallikrein related peptidase 3)
- NCF1 (neutrophil cytosolic factor 1)
- NOX4 (NADPH oxidase 4)
- SMAD2 (SMAD family member 2)
- SMAD3 (SMAD family member 3)
- TFF1 (trefoil factor 1)
- TNF (tumor necrosis factor)
- VEGFA (vascular endothelial growth factor A)
